Organism: Mus musculus (genes given as human orthologs)
Source: Harmonizome dataset MPO Gene-Phenotype Associations
Set type: phenotype
Association: gene-phenotype associations from phenotyping studies of knockout mice
Measurement: association by various assays depending on phenotype

Genes (8):
- ACVR2A (activin A receptor type 2A)
- CFTR (CF transmembrane conductance regulator)
- CRTC1 (CREB regulated transcription coactivator 1)
- FSHR (follicle stimulating hormone receptor)
- GNRHR (gonadotropin releasing hormone receptor)
- LHCGR (luteinizing hormone/choriogonadotropin receptor)
- NPC1 (NPC intracellular cholesterol transporter 1)
- WNT7A (Wnt family member 7A)

Set: thin uterus
reduced thickness or depth of the female muscular organ of gestation (Mammalian Phenotype Ontology, MP_0009081)
Link: http://www.informatics.jax.org/searches/Phat.cgi?id=MP:0009081
